Organism: Homo sapiens
Source: Enrichr library Tabula Sapiens
Set type: marker genes of a cell type
Resource: https://tabula-sapiens-portal.ds.czbiohub.org/

Genes (100):
KCTD12, IGFBP3, RPS21, TM4SF1, RPS6, MT-ND2, ADAMTS1, TMSB4X, RPS18, RPL28, RPS13, TMSB10, MGP, RPL3, SOCS3, MT-CO1, RPL41, MT-CYB, ZFP36, RPS2, RPL12, SPARCL1, FAU, IFITM3, RPS4X,
HLA-C, RPS27A, RPS19, KLF2, EPAS1, MT-CO3, RPS9, MT-CO2, FOS, RPL15, RPS27, MT-ND3, RPS24, HLA-E, RPL34, RPL26, EIF1, IER3, GADD45B, RPL36, MT-ND1, DNAJB1, HSPA1B, HLA-B, MT-ATP6,
RPL18A, FTH1, TIMP3, RPS23, CLU, MT-ND4, S100A6, RPL39, SRGN, RPL30, HSP90AB1, RPS8, CXCL2, RPS29, CCL2, RPS15A, IFI27, SRP14, RPL21, RPL9, CAV1, JUN, HSPA8, EGR1, HLA-A,
B2M, NFKBIA, DNAJA1, RPL11, TPT1, RPS3, RPL19, RPLP1, VIM, EEF1A1, PTMA, RPL32, RPL37A, H3-3B, RPL7A, RPL37, HSPA1A, HSPB1, RPLP2, HSP90AA1, RPL8, RPL35A, RPS28, FTL, RPS14

Set: Muscle-endothelial Cell Of Artery
